Transcription factor: HNF1A (HNF1 homeobox A)
Species: Homo sapiens
Database: ChEA3 tissue library, breast
Content: genes co-expressed with the factor in samples of this tissue

Co-expressed genes (300):
AC023491.2, JAKMIP2, GABRR1, NHERF4, PDCD6IPP2, GAREM2, BOLL, RP11-809N15.3, WDR93, FADS6, TBXT, ADRB3, SLC6A7, SLC6A13, RP11-270M14.1, CATIP, TCEANC2, ASGR1, FER1L5, AC069542.1, LRRC34, MYADML2, OR3A3, HHATL, CFAP74,
CFAP97D1, C2orf81, DUX4L26, AQP8, FFAR4, USP49, DLGAP3, ZBTB8A, B3GNT6, SLC23A1, KIAA0586, PRKCG, CTC-539A10.7, TSSC2, AC007325.1, RP11-281P11.1, NOXRED1, PSPN, FBXO10, LIPT1, LMNTD1, NPFFR1, RNF222, PIWIL1, HAMP,
DUX4L17, SNX31, RGS8, OR7E46P, RP11-15G8.1, BEST1, ST7L, MTND6P19, AARS1P1, PRKG2, SCTR, CA10, NMNAT1, POM121L7P, SLC4A5, MSANTD1, LL22NC03-48A11.14, KCP, GXYLT1P4, FMO3, SPAG11A, TIMM23B, RP11-452D2.1, CMB9-22P13.1, ASPG,
FAM90A1, AP006285.1, AP006285.2, DUX4L35, NOS2P3, FTLP10, SLC17A8, CTD-2192J16.17, HTR3B, RP11-211N8.6, RP11-307A17.2, CEACAM21, RP5-1198O20.5, TECTA, AC005034.2, CCER1, TRPC7, CCL16, CEP43, ZNF483, RCC2P8, AC008746.10, AC009892.2, AC007395.4, RP11-314N2.2,
TUNAR, OR13E1P, WIZP1, CNBD2, RP11-402K9.1, ATG14, HAUS8P1, TMEM145, OR10AH1P, ZNF321P, LL22NC03-22A12.9, RP11-192B18.1, GS1-466O4.3, DUX4L37, RESP18, CICP26, CTD-2533K21.2, RP11-560A7.1, CICP5, CCT8L2, RP11-339B21.8, RP11-12P19.2, CABP2, KRTAP9-7, RP11-815I9.3,
ST6GALNAC6, GU182352.1, DUX4L27, CTC-425K20.1, AC068042.1, NT5C1A, UNC93B8, MYL10, RP11-486E2.1, RP1-48J14.1, RP11-541H12.1, IGLVIVOR22-2, OR6K6, KRT8P27, HINT2P1, SOCS2P1, RP11-196G18.1, NOS1, CTD-3187F8.12, OR4C3, STK25P1, SDCBP2P1, RP11-166N6.1, SLC25A3P1, MTCYBP19,
TLR12P, ATP5PBP6, BECN2, CLCNKB, RP11-174E22.2, KRT8P31, HMGN1P32, RP11-182E14.1, RBM22P5, BEND5, RP11-81A22.5, CT47A6, H2BW2, NANOGP7, FDPSP8, KY, TCF23, SLC22A13, RP11-552O4.2, PLA2G5, RP11-106M3.2, RP11-162O12.1, RP11-147K6.1, RP11-66N11.6, FKBP4P2,
AMMECR1LP1, PVALEF, PLEKHG5, C15orf40, RP1-102E24.6, AC005255.5, PRSS46P, OR4A15, RP11-26C10.1, OR4C45, FAM166AP4, PABIR3, NOP56P2, RP13-177J6.3, ECM1P1, HSD17B13, RP13-254B10.1, RP11-231I13.2, EFCAB14P1, AXIN1, OR6Q1, ZNF556, RP11-312J18.7, AC027612.1, RP11-692E14.1,
CCT8L1P, UNC45B, ST13P11, UNC93B2, RFX4, UGT1A13P, RP11-531F16.3, LIN28AP2, CTD-2568A17.1, OR6B1, AC008694.3, RP3-499B10.3, KRT8P42, HMGN2P28, PRDX2P1, CTC-339O9.2, AC016712.1, FAM221A, RPL23AP14, KRTAP6-1, RP11-57B24.1, GAS2L1, IZUMO4, FAAP24, ATP1A4,
RP11-591L14.1, ACE3P, MYT1L, RP11-322N21.2, RP11-235P11.1, CAV3, HNRNPLP1, DUX4L34, VSTM5, SOAT2, MYH7B, REN, SLC13A4, PHF2P2, RP11-444E17.6, OR51F1, CEACAM16, TMEM169, ADGRA1, TMED10P2, TRPC3, NR5A2, HLA-DQB3, AMDHD1, EXOSC4,
LRCH3, CIMAP1D, PPP2R3B, COX15, ART4, IGLV2-28, SYN2, CCDC200, RP11-188C12.2, RSBN1, RP11-820I16.2, RP11-718M20.5, TRIM7, RP11-820K3.3, AC016700.4, RP11-536P16.5, RP11-176H8.1, GS1-124K5.9, RP11-335L23.2, ZNF835, ADAMTS17, RP4-701O16.5, MOG, OR52H1, RPS4XP1,
MOBP, SLC25A6P5, PADI6, FKBP4P6, RP11-568G11.5, BACH2, KRT18P50, RP1-52J10.9, SMIM8, AC008268.2, INSL6, OCEL1, RPL36AP39, AC139143.2, PAX4, FLT3LG, OR3A2, SLC47A1, AGMAT, ZNF20, UBE2L5, CFHR1, SLC25A45, RP3-431P23.2, RCBTB2P1
